Organism: Homo sapiens
Source: Harmonizome dataset GAD Gene-Disease Associations
Set type: disease
Association: gene-disease associations curated from genetic association studies
Measurement: genetic association by data aggregation from genome-wide association and other genetic association studies

Genes (7):
IL1RN, TNF, SELP, SELE, IL6, IL1B, ICAM1

Gene set: bleeding after cardiac surgery
disease cluster belonging to disease group hematological (Genetic Association Database)
